Organism: Homo sapiens
Source: DSigDB
Evidence: PubChem bioassay activity

Targets (7):
- AR (androgen receptor): AR Potency (uM) 33.4915 uM; Potency 54.941 uM; Potency 61.1306 uM
- ESR1 (estrogen receptor 1): Potency 21.8724 uM; Potency 29.8493 uM; ER Potency (uM) 32.2305 uM; Ratio Potency (uM) 38.8952 uM
- NFE2L2 (NFE2 like bZIP transcription factor 2): Potency 61.1306 uM
- NR3C1 (nuclear receptor subfamily 3 group C member 1)
- PABPC1 (poly(A) binding protein cytoplasmic 1)
- PPARG (peroxisome proliferator activated receptor gamma)
- VDR (vitamin D receptor): Potency 50.1187 uM

Compound: temephos
